DisGeNET Gene-Disease Associations
Organism: Homo sapiens
Source: Harmonizome
Gene-disease associations sourced from curated repositories, GWAS catalogues, animal models and the scientific literature

ARHGEF1, CD276, CDKN2A, KRT17, SLC6A4, TP53 (Neurodermatitis)
MEFV, TNFRSF1A (Inflammatory Myopathy With Abundant Macrophages)
AMHR2 (Oophoritis)
JAK1, STAT3, VEGFA (Adult Grade Ii Meningioma)
F2, F5 (Occlusive Mesenteric Arterial Ischemia)
COL11A1, FGFR2, HPGD, SLCO2A1 (Cutis Verticis Gyrata)
AR, ERBB2 (Intraductal Proliferative Lesion Of The Breast)
ERCC6 (De Sanctis-Cacchione Syndrome)
PRKAR1B (Prkar1B-Related Neurodegenerative Dementia With Intermediate Filaments)
BLTP1 (Alkuraya-Kucinskas Syndrome)
DMD, SGCA, UTRN (Severe Childhood Autosomal Recessive Muscular Dystrophy)
EBP, NSDHL (Calcinosis Universalis)
CRADD (Pachygyria, Frontotemporal)
PLAT, PLAU (Cerebral Embolism And Thrombosis)
PCYT1A (Carotid-Cavernous Sinus Fistula)
ARL6IP6, NOTCH1 (Cutis Marmorata Telangiectatica Congenita)
GJA1, KIT, MTOR, SOAT1 (Gastrointestinal Stromal Tumor Of Small Intestine)
F5, PROC (Central Retinal Vein Occlusion - Juvenile)
APP (Hereditary Cerebrovascular Amyloidosis)
COX5A, COX8A, CPO, CPOX (Harderoporphyria)
CREBBP (Chromosome 16P13.3 Deletion Syndrome)
KRT18, KRT8 (Cirrhosis, Noncryptogenic, Susceptibility To (Finding))
LEP, RFC1, SLC19A1 (Thrombotic Vascular Disease)
IFNAR2, IFNGR1, IFNGR2, IL12RB1, JAK3 (Disseminated Bacillus Calmette-Guerin Infection)
HBA1, HBA2, HBD (Delta^0^ Thalassemia)
BMPR1A, ENG, SMAD4 (Juvenile Polyposis; disease cluster belonging to disease group other (Genetic Association Database))
CSTB, LCN2, NOS3 (Ureterolithiasis)
TSHR (Juvenile Myxedema)
CXCL8, FCGR3A, HLA-A, IL4R, IL6, MICA (Pathergy)
WNT3, WNT4 (Congenital Absence Of Adrenal Gland)
